# Absent Blastocoele MP:0002663

Organism: Mus musculus
Source: Enrichr library MGI Mammalian Phenotype Level 4 2024
Set type: genes associated with a phenotype
Resource: http://www.informatics.jax.org/

Genes (30):
Klf5 Fgfr2 Pcyt1a Tead4 Noc3l Emg1 Aatf Urb1 Ptbp1 Polr1b Fbxo5 Rpl38 Hnf1b Dcaf13 Cstf2 Lama1 Smn1 Birc5 Wdr36 Plcb3 Ctnna1 Pikfyve Serpinb5 Incenp Itgb1
Sbno1 Cdh1 Polr1d Chd4 Gnl3
